# bleb assembly

Organism: Danio rerio
Source: ZFIN single-gene phenotypes, by affected structure or process
Aspect: biological process

The assembly of a bleb, a cell extension caused by localized decoupling of the cytoskeleton from the plasma membrane and characterized by rapid formation, rounded shape, and scarcity of organelles within the protrusion. Plasma membrane blebbing occurs during apoptosis and other cellular processes, including cell locomotion, cell division, and as a result of physical or chemical stresses.

Genes whose perturbation gives this phenotype (2):
- diaph2 (diaphanous related formin 2): (disrupted) WT + MO2-diaph2 ZDB-PUB-081028-11
- akap12b (A-kinase anchoring protein 12b): (increased occurrence) WIK/AB + MO2-akap12b ZDB-PUB-070629-13

Identifier: GO:0032060
Synonyms: cell blebbing; plasma membrane bleb assembly; plasma membrane blebbing
Parent terms: is a plasma membrane bounded cell projection assembly
